Organism: Homo sapiens
Source: KEA3, STRING.bind library
Content: physical partners from STRING

Interacting proteins (52):
- A1BG-AS1 (A1BG antisense RNA 1)
- ACVR1 (activin A receptor type 1)
- ACVR1B (activin A receptor type 1B)
- ACVR1C (activin A receptor type 1C)
- ACVR2A (activin A receptor type 2A)
- ACVRL1 (activin A receptor like type 1)
- BIRC6 (baculoviral IAP repeat containing 6)
- BMP10 (bone morphogenetic protein 10)
- BMP2 (bone morphogenetic protein 2)
- BMP3 (bone morphogenetic protein 3)
- BMP4 (bone morphogenetic protein 4)
- BMPR1A (bone morphogenetic protein receptor type 1A)
- BMPR1B (bone morphogenetic protein receptor type 1B)
- CASK (calcium/calmodulin dependent serine protein kinase)
- CBL (Cbl proto-oncogene)
- CBLB (Cbl proto-oncogene B)
- CBLC (Cbl proto-oncogene C)
- CFC1 (cryptic, EGF-CFC family member 1)
- CFC1B (cryptic, EGF-CFC family member 1B)
- CRIPTO (cripto, EGF-CFC family member)
- DLG5 (discs large MAGUK scaffold protein 5)
- ENG (endoglin)
- FKBP1A (FKBP prolyl isomerase 1A)
- GDF11 (growth differentiation factor 11)
- GDF2 (growth differentiation factor 2)
- GDF6 (growth differentiation factor 6)
- GRID2IP (Grid2 interacting protein)
- IGDCC3 (immunoglobulin superfamily DCC subclass member 3)
- INHBA (inhibin subunit beta A)
- INHBB (inhibin subunit beta B)
- LEFTY1 (left-right determination factor 1)
- LEFTY2 (left-right determination factor 2)
- LNX1 (ligand of numb-protein X 1)
- MAGI3 (membrane associated guanylate kinase, WW and PDZ domain containing 3)
- MSTN (myostatin)
- NODAL (nodal growth differentiation factor)
- PATJ (PATJ crumbs cell polarity complex component)
- PDZD2 (PDZ domain containing 2)
- SGK3 (serum/glucocorticoid regulated kinase family member 3)
- SMAD1 (SMAD family member 1)
- SMAD2 (SMAD family member 2)
- SMAD3 (SMAD family member 3)
- SMAD4 (SMAD family member 4)
- SMAD5 (SMAD family member 5)
- SMAD6 (SMAD family member 6)
- SMAD7 (SMAD family member 7)
- SMAD9 (SMAD family member 9)
- SMURF1 (SMAD specific E3 ubiquitin protein ligase 1)
- SMURF2 (SMAD specific E3 ubiquitin protein ligase 2)
- SYNJ2BP (synaptojanin 2 binding protein)
- TGFBR1 (transforming growth factor beta receptor 1)
- ZFYVE16 (zinc finger FYVE-type containing 16)

Kinase: ACVR2B (activin A receptor type 2B)
